isolated elevated serum creatine phosphokinase levels
Mus musculus, Alliance of Genome Resources disease annotations

An inherited metabolic disorder characterized by elevated serum creatine kinase levels in the absence of muscle weakness or other symptoms that has material basis in in some cases in heterozygous mutation in the CAV3 gene on chromosome 3p25.3.

Identifier: DOID:0111338
Synonyms: CPK, ELEVATED SERUM; Creatine Phosphokinase, Elevated Serum; idiopathic hyperCKemia; isolated hyperCKemia
Parent terms: is a autosomal dominant disease; is a inherited metabolic disorder
Evidence codes: IEA electronic annotation

Associated genes (2):
- Ano5 (anoctamin 5): implicated via orthology, IEA based on ANO5 (Hsa)
- Cav3 (caveolin 3): implicated via orthology, IEA based on CAV3 (Hsa)
